Disease: Retinal Degeneration
Species: Homo sapiens
Database: DisGeNET, curated associations
UMLS: C0035304
Class: Pathologic Function

Associated genes (21):
- RPE65 (retinoid isomerohydrolase RPE65): score 0.60; CTD, GENOMICS_ENGLAND; 1 papers
- BCL2 (BCL2 apoptosis regulator): score 0.50; CTD; 1 papers
- NMNAT1 (nicotinamide nucleotide adenylyltransferase 1): score 0.50; CTD; 1 papers
- C1QTNF5 (C1q and TNF related 5): score 0.42; GENOMICS_ENGLAND; 0 papers
- CP (ceruloplasmin): score 0.40; CTD; 1 papers
- GDNF (glial cell derived neurotrophic factor): score 0.31; CTD; 1 papers
- RPGR (retinitis pigmentosa GTPase regulator): score 0.31; CTD; 1 papers
- ARG2 (arginase 2): score 0.30; CTD; 1 papers
- CRX (cone-rod homeobox): score 0.30; CTD; 1 papers
- CX3CR1 (C-X3-C motif chemokine receptor 1): score 0.30; CTD; 1 papers
- NRL (neural retina leucine zipper): score 0.30; CTD; 1 papers
- PDE6B (phosphodiesterase 6B): score 0.30; CTD; 4 papers
- RHO (rhodopsin): score 0.30; CTD; 2 papers
- CCL2 (C-C motif chemokine ligand 2): score 0.30; CTD; 1 papers
- SLC1A1 (solute carrier family 1 member 1): score 0.30; CTD; 1 papers
- SOD1 (superoxide dismutase 1): score 0.30; CTD; 2 papers
- RPGRIP1L (RPGRIP1 like): score 0.30; CTD; 1 papers
- AHI1 (Abelson helper integration site 1): score 0.30; CTD; 1 papers
- IFT80 (intraflagellar transport 80): score 0.30; CTD; 1 papers
- RAX2 (retina and anterior neural fold homeobox 2): score 0.30; CTD; 1 papers
- RDH12 (retinol dehydrogenase 12): score 0.30; CTD; 1 papers
